# protein lipidation involved in autophagosome assembly

Organism: Homo sapiens
Source: Gene Ontology annotations
Aspect: biological process
Evidence codes: IDA direct assay; IMP mutant phenotype

The protein lipidation process by which phosphatidylethanolamine is conjugated to a protein of the ATG8 family, leading to membrane insertion of the protein as a step in autophagosome assembly.

Genes annotated directly (2):
- IRGM (immunity related GTPase M): involved in, IMP PMID:28389568
- ATG7 (autophagy related 7): involved in, IDA (part of cellular response to stress) PMID:37943659

Identifier: GO:0061739
Parent terms: is a C-terminal protein lipidation; part of autophagosome assembly
